# MP_INCREASED_CIRCULATING_CHEMOKINE_LEVEL

Organism: Mus musculus
Source: MSigDB 2026.2.Mm, Mammalian Phenotype Ontology

elevated levels of any of the class of pro-inflammatory cytokines that attract and activate leukocytes in the circulation

Members (6):
Asah1, Sting1, Cav1, Sros1, Cabin1, Pld4

Exact source: MP:0014495
